# SRD5A3-AS1

Organism: Homo sapiens
Source: miEAA, NPInter mature

microRNAs (1):
- hsa-miR-217-5p
